Relations of Homo sapiens JAML in MSigDB transcription factor motif sets, through Pathway Commons

JAML has its expression controlled by ETS2; ETV4; HSF1; SRY; TLX2.